Organism: Caenorhabditis elegans
Source: Alliance of Genome Resources disease annotations
Evidence codes: IEA electronic annotation

Associated genes (1):
- unc-44 (AO66 ankyrin;Ankyrin-2;Trans-sialidase;UNC-44;ZU5 domain-containing protein): implicated via orthology, IEA based on ANK3 (Hsa)

Disease: autosomal recessive intellectual developmental disorder 37
An autosomal recessive intellectual developmental disorder that has material basis in homozygous mutation in the ANK3 gene on chromosome 10q21.
Identifier: DOID:0081202
Synonyms: ANK3-RELATED CONDITION; INTELLECTUAL DISABILITY-HYPOTONIA-SPASTICITY-SLEEP DISORDER SYNDROME; mental retardation, autosomal recessive 37; MRT37
Parent terms: is a autosomal recessive intellectual developmental disorder
